Organism: Mus musculus
Source: miEAA, GO Annotations indirect mature

microRNAs (16):
mmu-miR-181b-5p, mmu-miR-30c-5p, mmu-miR-181a-5p, mmu-miR-221-3p, mmu-miR-206-3p, mmu-miR-21a-5p, mmu-miR-124-3p, mmu-miR-7b-5p, mmu-miR-30a-5p, mmu-miR-149-5p, mmu-miR-344d-3p, mmu-miR-217-5p, mmu-miR-497a-5p, mmu-miR-344e-3p, mmu-miR-410-3p, mmu-miR-340-5p

microRNA set: negative regulation of metalloendopeptidase activity (GO:1904684)
